skeletal muscle satellite cell differentiation
Bos taurus, Gene Ontology annotations

The process in which a relatively unspecialized cell acquires specialized features of a satellite cell.

Identifier: GO:0014816
Parent terms: is a skeletal muscle cell differentiation
Aspect: biological process
Evidence codes: IEA electronic annotation

Genes annotated directly (3):
- LOC536229 (paired box protein Pax-7): involved in, IEA
- MEGF10 (multiple EGF like domains 10): involved in, IEA
- MSTN (myostatin): involved in, IEA
